# MP_ABNORMAL_OPTIC_PLACODE_MORPHOLOGY

Organism: Mus musculus
Source: MSigDB 2026.2.Mm, Mammalian Phenotype Ontology

any structural anomaly of the paired thickenings of surface ectoderm that become invaginated to form the embryonic lens vesicles

Members (6):
Pax6, Lhx2, Znrf3, Mab21l1, Smad2, Csk

Exact source: MP:0012168
